# keratoacanthoma

Organism: Xenopus tropicalis
Source: Alliance of Genome Resources disease annotations
Evidence codes: IEA electronic annotation

A benign, non-neoplastic, usually self-limiting epithelial lesion closely resembling squamous cell carcinoma clinically and histopathologically. It occurs in solitary, multiple, and eruptive forms. The solitary and multiple forms occur on sunlight exposed areas and are identical histologically; they affect primarily white males. The eruptive form usually involves both sexes and appears as a generalized papular eruption.

Associated genes (5):
- LOC108644478 (NACHT, LRR and PYD domains-containing protein 14): implicated via orthology, IEA based on NLRP1 (Hsa)
- LOC100491706 (NACHT, LRR and PYD domains-containing protein 14): implicated via orthology, IEA based on NLRP1 (Hsa)
- nlrp12 (NACHT, LRR and PYD domains-containing protein 12): implicated via orthology, IEA based on NLRP1 (Hsa)
- LOC100493406 (NACHT, LRR and PYD domains-containing protein 12): implicated via orthology, IEA based on NLRP1 (Hsa)
- LOC100486737 (NACHT, LRR and PYD domains-containing protein 4): implicated via orthology, IEA based on NLRP1 (Hsa)

Further genes annotated to more specific terms (1):
tgfbr1

Identifier: DOID:3149
Synonyms: Keratoacanthomas
Parent terms: is a skin squamous cell carcinoma
Child terms with annotated genes: Ferguson-Smith tumor (1)
